Cell type: Progenitor cells, Enteroid
Species: Mus musculus
Database: singleCellBase
Papers: Enteroendocrine Progenitor Cell_Enriched miR-7 Regulates Intestinal Epithelial Proliferation in an Xiap-Dependent Manner
Tissue: Enteroid

Markers, PMID 31756561 (2):
Cenpa, Lgr5
